ppm1b
Homo sapiens, Harmonizome dataset GeneRIF Biological Term Annotations

protein phosphatase, Mg2+/Mn2+ dependent, 1B. The protein encoded by this gene is a member of the PP2C family of Ser/Thr protein phosphatases. PP2C family members are known to be negative regulators of cell stress response pathways. This phosphatase has been shown to dephosphorylate cyclin-dependent kinases (CDKs), and thus may be involved in cell cycle control. Overexpression of this phosphatase is reported to cause cell-growth arrest or cell death. Alternative splicing results in multiple transcript variants encoding different isoforms. Additional transcript variants have been described, but currently do not represent full-length sequences. [provided by RefSeq, Jul 2008] (NCBI Entrez Gene Database, 5495)

Set type: biological term
Association: gene-biological term associations from literature-supported statements describing functions of genes
Measurement: association by literature curation

Genes (5):
PPM1B, PPM1A, CDK9, PPARG, KLF1
